# substrate-dependent cell migration

Organism: Canis lupus familiaris
Source: Gene Ontology annotations
Aspect: biological process
Evidence codes: IEA electronic annotation

The orderly movement of a cell from one site to another along a substrate such as the extracellular matrix; the migrating cell forms a protrusion that attaches to the substrate.

Genes annotated directly: involved in, IEA (4):
- ITGA11 (integrin subunit alpha 11)
- ITGA2 (integrin subunit alpha 2)
- EPHA8 (EPH receptor A8)
- ANKS1A (ankyrin repeat and sterile alpha motif domain containing 1A)

Further genes annotated to more specific terms (2):
- P2RY12 (purinergic receptor P2Y12)
- PTPRC (protein tyrosine phosphatase receptor type C)

Identifier: GO:0006929
Synonyms: substrate-bound cell migration
Parent terms: is a cell migration
Child terms with annotated genes: substrate-dependent cell migration, cell extension (1); negative regulation of cell adhesion involved in substrate-bound cell migration (1)
